Organism: Homo sapiens
Source: TFLink, small- and large-scale evidence (part 5 of 5)

Targets, continued:
SRGAP1, SRGAP2, SRGAP2C, SRGAP3, SRGN, SRI, SRM, SRP14, SRP19, SRP54, SRP68, SRP72, SRP9, SRPK1, SRPK2, SRPRA, SRPRB, SRPX2, SRR, SRRD, SRRM1, SRRM2, SRRM3, SRRM4, SRRM5,
SRRT, SRSF1, SRSF10, SRSF11, SRSF12, SRSF2, SRSF3, SRSF4, SRSF5, SRSF6, SRSF7, SRSF8, SRSF9, SRXN1, SS18, SS18L1, SS18L2, SSB, SSBP1, SSBP2, SSBP3, SSBP4, SSC4D, SSC5D, SSH1,
SSH2, SSH3, SSMEM1, SSNA1, SSPOP, SSR1, SSR2, SSR3, SSR4, SSRP1, SSTR1, SSTR3, SSTR5, SSU72, SSUH2, SSX1, SSX2IP, ST13, ST14, ST18, ST20, ST3GAL1, ST3GAL2, ST3GAL3, ST3GAL4,
ST3GAL5, ST3GAL6, ST6GAL1, ST6GAL2, ST6GALNAC1, ST6GALNAC2, ST6GALNAC3, ST6GALNAC4, ST6GALNAC5, ST6GALNAC6, ST7, ST7L, ST8SIA1, ST8SIA2, ST8SIA3, ST8SIA4, ST8SIA6, STAB2, STAC, STAC2, STAG1, STAG2, STAG3, STAM, STAM2,
STAMBP, STAMBPL1, STAP1, STAP2, STAR, STARD10, STARD13, STARD3, STARD3NL, STARD4, STARD5, STARD6, STARD7, STARD8, STARD9, STAT1, STAT2, STAT3, STAT4, STAT5A, STAT5B, STAT6, STATH, STAU1, STAU2,
STBD1, STC1, STC2, STEAP1, STEAP1B, STEAP2, STEAP3, STEAP4, STEEP1, STIL, STIM1, STIM2, STIMATE, STIMATE-MUSTN1, STING1, STIP1, STK10, STK11, STK11IP, STK16, STK17A, STK17B, STK25, STK26, STK3,
STK32A, STK32B, STK32C, STK33, STK35, STK36, STK38, STK38L, STK39, STK4, STK40, STKLD1, STMN1, STMN2, STMN3, STMN4, STMND1, STMP1, STN1, STOM, STOML1, STOML2, STON1, STON2, STOX1,
STOX2, STPG1, STPG2, STPG4, STRA6, STRADA, STRADB, STRAP, STRBP, STRC, STRIP1, STRIP2, STRN, STRN3, STRN4, STT3A, STT3B, STUB1, STUM, STX10, STX11, STX12, STX16, STX16-NPEPL1, STX17,
STX18, STX19, STX1A, STX1B, STX2, STX3, STX4, STX5, STX6, STX7, STX8, STXBP1, STXBP2, STXBP3, STXBP4, STXBP5, STXBP5L, STXBP6, STYK1, STYX, STYXL1, SUB1, SUCLA2, SUCLG1, SUCLG2,
SUCNR1, SUCO, SUDS3, SUFU, SUGCT, SUGP1, SUGP2, SUGT1, SULF1, SULF2, SULT1A1, SULT1A2, SULT1B1, SULT1C2, SULT1C4, SULT2A1, SULT2B1, SULT4A1, SULT6B1, SUMF1, SUMF2, SUMO1, SUMO2, SUMO3, SUN1,
SUN2, SUN3, SUN5, SUOX, SUPT16H, SUPT20H, SUPT3H, SUPT4H1, SUPT5H, SUPT6H, SUPT7L, SUPV3L1, SURF1, SURF2, SURF4, SURF6, SUSD1, SUSD2, SUSD3, SUSD4, SUSD5, SUSD6, SUV39H1, SUV39H2, SUZ12,
SV2A, SV2B, SV2C, SVBP, SVEP1, SVIL, SVIP, SVOP, SVOPL, SWAP70, SWI5, SWSAP1, SWT1, SYAP1, SYBU, SYCE1L, SYCE2, SYCE3, SYCN, SYCP1, SYCP2, SYCP2L, SYDE1, SYDE2, SYF2,
SYK, SYMPK, SYN1, SYN2, SYN3, SYNCRIP, SYNE1, SYNE2, SYNE3, SYNE4, SYNGAP1, SYNGR1, SYNGR2, SYNGR3, SYNGR4, SYNJ1, SYNJ2, SYNJ2BP, SYNJ2BP-COX16, SYNM, SYNPO, SYNPO2, SYNPO2L, SYNPR, SYNRG,
SYP, SYPL1, SYPL2, SYS1, SYS1-DBNDD2, SYSRN, SYT1, SYT10, SYT11, SYT12, SYT13, SYT14, SYT17, SYT2, SYT3, SYT5, SYT6, SYT7, SYT8, SYT9, SYTL1, SYTL2, SYTL5, SYVN1, SZRD1,
SZT2, TAAR8, TAB1, TAB2, TAB3, TAC3, TACC1, TACC2, TACC3, TACO1, TACR1, TACR2, TACSTD2, TADA1, TADA2B, TADA3, TAF1, TAF10, TAF11, TAF12, TAF13, TAF15, TAF1A, TAF1B, TAF1C,
TAF1D, TAF2, TAF3, TAF4, TAF4B, TAF5, TAF5L, TAF6, TAF6L, TAF7, TAF8, TAF9, TAF9B, TAFA2, TAFA3, TAFA4, TAFA5, TAFAZZIN, TAGAP, TAGLN, TAGLN2, TAL1, TALDO1, TAMALIN, TAMM41,
TANC1, TANC2, TANGO2, TANGO6, TANK, TAOK1, TAOK2, TAOK3, TAP1, TAP2, TAPBP, TAPT1, TARBP1, TARBP2, TARDBP, TARS1, TARS2, TARS3, TAS1R1, TAS1R3, TAS2R1, TAS2R14, TAS2R41, TASL, TASOR,
TASOR2, TASP1, TATDN1, TATDN2, TATDN3, TAX1BP1, TAX1BP3, TBC1D1, TBC1D10A, TBC1D10B, TBC1D10C, TBC1D12, TBC1D13, TBC1D14, TBC1D15, TBC1D16, TBC1D17, TBC1D19, TBC1D2, TBC1D20, TBC1D22A, TBC1D22B, TBC1D23, TBC1D24, TBC1D25,
TBC1D28, TBC1D2B, TBC1D30, TBC1D31, TBC1D32, TBC1D4, TBC1D5, TBC1D7, TBC1D8, TBC1D8B, TBC1D9, TBC1D9B, TBCA, TBCB, TBCC, TBCCD1, TBCD, TBCE, TBCEL, TBCK, TBK1, TBKBP1, TBL1X, TBL1XR1, TBL2,
TBL3, TBP, TBPL1, TBR1, TBX1, TBX10, TBX15, TBX18, TBX2, TBX20, TBX21, TBX3, TBX4, TBX6, TBXA2R, TBXAS1, TC2N, TCAF1, TCAF2C, TCAIM, TCAP, TCEA1, TCEA2, TCEAL4, TCEAL5,
TCEAL9, TCEANC, TCEANC2, TCERG1, TCERG1L, TCF12, TCF15, TCF19, TCF24, TCF25, TCF3, TCF4, TCF7, TCF7L1, TCF7L2, TCFL5, TCHP, TCIRG1, TCL1A, TCN1, TCN2, TCOF1, TCP1, TCP11, TCP11L1,
TCP11L2, TCTA, TCTN1, TCTN2, TCTN3, TDG, TDH, TDP1, TDP2, TDRD10, TDRD3, TDRD5, TDRD7, TDRKH, TDRP, TEAD1, TEAD2, TEAD3, TEAD4, TEC, TECPR1, TECPR2, TECR, TEDC1, TEF,
TEFM, TEKT2, TEKT3, TEKTIP1, TELO2, TEN1, TENM1, TENM2, TENM3, TENM4, TENT2, TENT4A, TENT4B, TENT5A, TENT5B, TENT5C, TEP1, TEPSIN, TERF1, TERF2, TERF2IP, TES, TESC, TESK1, TESK2,
TESMIN, TESPA1, TET1, TET2, TET3, TEX10, TEX12, TEX14, TEX15, TEX19, TEX2, TEX22, TEX261, TEX264, TEX30, TEX35, TEX36, TEX38, TEX44, TEX48, TEX53, TEX54, TEX9, TF, TFAM,
TFAP2A, TFAP2B, TFAP2C, TFAP2E, TFAP4, TFB1M, TFB2M, TFCP2, TFCP2L1, TFDP1, TFDP2, TFE3, TFEB, TFEC, TFF1, TFF3, TFG, TFIP11, TFPI, TFPI2, TFPT, TFR2, TFRC, TG, TGDS,
TGFA, TGFB1, TGFB1I1, TGFB2, TGFB3, TGFBI, TGFBR1, TGFBR2, TGFBR3, TGFBR3L, TGFBRAP1, TGIF1, TGIF2, TGIF2-RAB5IF, TGM2, TGM5, TGM6, TGOLN2, TGS1, THADA, THAP1, THAP10, THAP11, THAP12, THAP2,
THAP3, THAP4, THAP5, THAP6, THAP7, THAP8, THAP9, THBS1, THBS2, THBS3, THBS4, THEM4, THEM6, THEMIS2, THG1L, THNSL1, THNSL2, THOC1, THOC2, THOC3, THOC5, THOC6, THOC7, THOP1, THPO,
THRA, THRAP3, THRB, THSD1, THSD4, THSD7A, THSD7B, THSD8, THTPA, THUMPD1, THUMPD2, THUMPD3, THY1, THYN1, TIA1, TIAL1, TIAM1, TICAM1, TICAM2, TICRR, TIE1, TIFA, TIGAR, TIGD1, TIGD2,
TIGD3, TIGD4, TIGD5, TIGD6, TIGD7, TIGIT, TIMCC, TIMELESS, TIMM10, TIMM10B, TIMM13, TIMM17A, TIMM17B, TIMM21, TIMM22, TIMM23, TIMM23B, TIMM29, TIMM44, TIMM50, TIMM8B, TIMM9, TIMMDC1, TIMP1, TIMP2,
TIMP4, TINAGL1, TINCR, TINF2, TIPARP, TIPE1, TIPE2, TIPIN, TIPRL, TIRAP, TJAP1, TJP1, TJP2, TJP3, TK1, TK2, TKFC, TKT, TLCD1, TLCD2, TLCD3A, TLCD3B, TLCD4, TLCD4-RWDD3, TLCD5,
TLDC2, TLE1, TLE2, TLE3, TLE4, TLE5, TLE6, TLK1, TLK2, TLL1, TLL2, TLN1, TLN2, TLNRD1, TLR1, TLR2, TLR4, TLR5, TLR6, TLR7, TLR8, TLR9, TLX1, TLX2, TLX3,
TM2D1, TM2D2, TM2D3, TM4SF1, TM4SF19, TM4SF4, TM4SF5, TM6SF1, TM6SF2, TM7SF2, TM7SF3, TM9SF1, TM9SF2, TM9SF3, TM9SF4, TMA16, TMA7, TMBIM1, TMBIM4, TMBIM6, TMC1, TMC3, TMC4, TMC5, TMC6,
TMC7, TMC8, TMCC1, TMCC2, TMCC3, TMCO1, TMCO2, TMCO4, TMCO6, TMED1, TMED10, TMED2, TMED3, TMED4, TMED5, TMED7, TMED8, TMED9, TMEFF1, TMEFF2, TMEM100, TMEM101, TMEM102, TMEM105, TMEM106B,
TMEM106C, TMEM107, TMEM108, TMEM109, TMEM11, TMEM115, TMEM116, TMEM117, TMEM119, TMEM120A, TMEM120B, TMEM121, TMEM121B, TMEM123, TMEM125, TMEM126A, TMEM126B, TMEM127, TMEM128, TMEM129, TMEM130, TMEM131, TMEM131L, TMEM132A, TMEM132B,
TMEM134, TMEM135, TMEM138, TMEM139, TMEM140, TMEM141, TMEM143, TMEM144, TMEM145, TMEM147, TMEM14A, TMEM14B, TMEM14C, TMEM150A, TMEM150B, TMEM150C, TMEM151A, TMEM151B, TMEM154, TMEM156, TMEM158, TMEM160, TMEM161A, TMEM161B, TMEM164,
TMEM165, TMEM167A, TMEM167B, TMEM168, TMEM169, TMEM170A, TMEM170B, TMEM175, TMEM176B, TMEM177, TMEM178B, TMEM179B, TMEM18, TMEM181, TMEM182, TMEM183A, TMEM184A, TMEM184B, TMEM184C, TMEM185A, TMEM185B, TMEM186, TMEM187, TMEM190, TMEM191B,
TMEM191C, TMEM192, TMEM196, TMEM198, TMEM200A, TMEM200B, TMEM200C, TMEM201, TMEM202, TMEM203, TMEM204, TMEM205, TMEM207, TMEM208, TMEM209, TMEM210, TMEM214, TMEM215, TMEM216, TMEM217, TMEM218, TMEM219, TMEM220, TMEM221, TMEM222,
TMEM223, TMEM229A, TMEM229B, TMEM230, TMEM231, TMEM232, TMEM234, TMEM236, TMEM237, TMEM238, TMEM238L, TMEM242, TMEM243, TMEM245, TMEM248, TMEM25, TMEM250, TMEM253, TMEM254, TMEM255A, TMEM255B, TMEM256, TMEM256-PLSCR3, TMEM258, TMEM259,
TMEM26, TMEM260, TMEM263, TMEM265, TMEM266, TMEM267, TMEM268, TMEM269, TMEM271, TMEM272, TMEM273, TMEM33, TMEM35A, TMEM35B, TMEM37, TMEM38A, TMEM38B, TMEM39A, TMEM39B, TMEM40, TMEM41A, TMEM41B, TMEM42, TMEM43, TMEM44,
TMEM45A, TMEM45B, TMEM50A, TMEM50B, TMEM51, TMEM52, TMEM52B, TMEM53, TMEM54, TMEM59, TMEM59L, TMEM60, TMEM61, TMEM62, TMEM63A, TMEM63B, TMEM63C, TMEM64, TMEM65, TMEM67, TMEM68, TMEM69, TMEM70, TMEM71, TMEM72,
TMEM74, TMEM74B, TMEM79, TMEM80, TMEM81, TMEM82, TMEM86A, TMEM87A, TMEM87B, TMEM8B, TMEM9, TMEM91, TMEM92, TMEM94, TMEM95, TMEM97, TMEM98, TMEM9B, TMF1, TMIE, TMIGD2, TMIGD3, TMOD1, TMOD2, TMOD3,
TMPO, TMPPE, TMPRSS11A, TMPRSS11D, TMPRSS11F, TMPRSS12, TMPRSS13, TMPRSS15, TMPRSS3, TMPRSS4, TMPRSS5, TMPRSS6, TMPRSS9, TMSB10, TMSB4X, TMT1A, TMT1B, TMTC1, TMTC2, TMTC3, TMTC4, TMUB1, TMUB2, TMX1, TMX2,
TMX3, TMX4, TNC, TNFAIP1, TNFAIP2, TNFAIP3, TNFAIP6, TNFAIP8, TNFRSF10A, TNFRSF10B, TNFRSF10C, TNFRSF10D, TNFRSF11A, TNFRSF11B, TNFRSF12A, TNFRSF13C, TNFRSF14, TNFRSF17, TNFRSF18, TNFRSF19, TNFRSF1A, TNFRSF1B, TNFRSF21, TNFRSF6B, TNFRSF8,
TNFRSF9, TNFSF10, TNFSF11, TNFSF12, TNFSF13, TNFSF13B, TNFSF14, TNFSF15, TNFSF18, TNFSF4, TNFSF8, TNFSF9, TNIK, TNIP1, TNIP2, TNIP3, TNK1, TNK2, TNKS, TNKS2, TNNC1, TNNC2, TNNI1, TNNI2, TNNI3,
TNNI3K, TNNT1, TNNT2, TNPO1, TNPO2, TNPO3, TNR, TNRC18, TNRC6A, TNRC6B, TNRC6C, TNS1, TNS2, TNS3, TNS4, TOB1, TOB2, TOE1, TOGARAM1, TOGARAM2, TOLLIP, TOM1, TOM1L1, TOM1L2, TOMM20,
TOMM20L, TOMM22, TOMM34, TOMM40, TOMM40L, TOMM5, TOMM6, TOMM7, TOMM70, TONSL, TOP1, TOP1MT, TOP2A, TOP2B, TOP3A, TOP3B, TOP6BL, TOPBP1, TOPORS, TOR1A, TOR1AIP1, TOR1AIP2, TOR1B, TOR2A, TOR3A,
TOR4A, TOX, TOX2, TOX4, TP53, TP53BP1, TP53BP2, TP53I11, TP53I13, TP53I3, TP53INP1, TP53INP2, TP53RK, TP53TG5, TP63, TP73, TPBG, TPBGL, TPCN1, TPCN2, TPD52, TPD52L1, TPD52L2, TPGS1, TPGS2,
TPH1, TPH2, TPI1, TPK1, TPM1, TPM2, TPM3, TPM4, TPMT, TPP1, TPP2, TPPP, TPPP3, TPR, TPRA1, TPRG1, TPRG1L, TPRKB, TPRN, TPRX1, TPST1, TPST2, TPT1, TPX2, TRA2A,
TRA2B, TRABD, TRABD2A, TRABD2B, TRAC, TRADD, TRAF1, TRAF2, TRAF3, TRAF3IP2, TRAF3IP3, TRAF4, TRAF5, TRAF6, TRAF7, TRAFD1, TRAIP, TRAJ10, TRAJ2, TRAJ23, TRAJ29, TRAJ3, TRAJ30, TRAJ40, TRAJ56,
TRAJ6, TRAJ7, TRAK1, TRAK2, TRAM1, TRAM1L1, TRAM2, TRANK1, TRAP1, TRAPPC1, TRAPPC10, TRAPPC11, TRAPPC12, TRAPPC13, TRAPPC14, TRAPPC2, TRAPPC2B, TRAPPC2L, TRAPPC3, TRAPPC3L, TRAPPC4, TRAPPC5, TRAPPC6A, TRAPPC6B, TRAPPC8,
TRAPPC9, TRARG1, TRAV1-1, TRAV14DV4, TRAV36DV7, TRAV4, TRAV5, TRAV8-1, TRAV8-3, TRAV8-6, TRAV9-2, TRBC2, TRBV13, TRBV15, TRBV20-1, TRBV20OR9-2, TRBV23-1, TRBV25-1, TRBV27, TRBV29-1, TRBV3-1, TRBV30, TRBV6-1, TRDC, TRDJ1,
TRDMT1, TRDV3, TREM1, TREML2, TREML4, TRERF1, TREX1, TREX2, TRGJ1, TRGJP, TRGJP2, TRGV1, TRGV11, TRGV2, TRGV3, TRGV4, TRGV5, TRGV9, TRH, TRHDE, TRIAP1, TRIB1, TRIB2, TRIB3, TRIL,
TRIM11, TRIM13, TRIM14, TRIM15, TRIM16, TRIM16L, TRIM17, TRIM2, TRIM21, TRIM22, TRIM23, TRIM24, TRIM25, TRIM26, TRIM27, TRIM28, TRIM29, TRIM3, TRIM31, TRIM32, TRIM33, TRIM34, TRIM35, TRIM36, TRIM37,
TRIM38, TRIM39, TRIM4, TRIM40, TRIM41, TRIM42, TRIM44, TRIM45, TRIM46, TRIM47, TRIM5, TRIM50, TRIM51, TRIM52, TRIM56, TRIM58, TRIM59, TRIM6, TRIM6-TRIM34, TRIM62, TRIM63, TRIM65, TRIM66, TRIM67, TRIM68,
TRIM69, TRIM7, TRIM71, TRIM8, TRIM9, TRIML2, TRIO, TRIOBP, TRIP10, TRIP11, TRIP12, TRIP4, TRIP6, TRIQK, TRIR, TRIT1, TRMO, TRMT1, TRMT10A, TRMT10B, TRMT10C, TRMT11, TRMT112, TRMT13, TRMT1L,
TRMT2A, TRMT44, TRMT5, TRMT6, TRMT61A, TRMT61B, TRMU, TRNAU1AP, TRNP1, TRNT1, TROAP, TRPC1, TRPC3, TRPC4, TRPC4AP, TRPC7, TRPM1, TRPM2, TRPM4, TRPM5, TRPM6, TRPM7, TRPM8, TRPS1, TRPT1,
TRPV1, TRPV2, TRPV3, TRPV4, TRPV6, TRRAP, TRUB1, TRUB2, TSACC, TSC1, TSC2, TSC22D1, TSC22D2, TSC22D3, TSC22D4, TSEN15, TSEN2, TSEN34, TSEN54, TSFM, TSG101, TSGA10, TSHR, TSHZ1, TSHZ2,
TSKS, TSKU, TSLIG1, TSLIG2, TSLIG3A, TSLIG3B, TSLIG3C, TSN, TSNARE1, TSNAX, TSNAX-DISC1, TSNAXIP1, TSPAN1, TSPAN10, TSPAN11, TSPAN12, TSPAN13, TSPAN14, TSPAN15, TSPAN16, TSPAN17, TSPAN18, TSPAN19, TSPAN2, TSPAN3,
TSPAN31, TSPAN32, TSPAN33, TSPAN4, TSPAN5, TSPAN6, TSPAN7, TSPAN8, TSPEAR, TSPO, TSPOAP1, TSPYL1, TSPYL2, TSPYL4, TSPYL5, TSR1, TSR2, TSR3, TSSC4, TSSK1B, TSSK2, TSSK3, TSSK6, TST, TSTD1,
TSTD2, TSTD3P, TTBK1, TTBK2, TTC1, TTC12, TTC13, TTC14, TTC16, TTC17, TTC19, TTC21A, TTC21B, TTC22, TTC23, TTC23L, TTC27, TTC28, TTC29, TTC3, TTC31, TTC32, TTC33, TTC38, TTC39A,
TTC39B, TTC39C, TTC4, TTC5, TTC6, TTC7A, TTC7B, TTC8, TTC9, TTC9B, TTC9C, TTF1, TTF2, TTI1, TTI2, TTK, TTL, TTLL1, TTLL11, TTLL12, TTLL13, TTLL3, TTLL4, TTLL5, TTLL6,
TTLL7, TTLL9, TTPA, TTPAL, TTR, TTYH1, TTYH2, TTYH3, TUB, TUBA1A, TUBA1B, TUBA1C, TUBA4A, TUBA4B, TUBA8, TUBAL3, TUBB, TUBB2A, TUBB2B, TUBB3, TUBB4A, TUBB4B, TUBB6, TUBB8, TUBD1,
TUBE1, TUBG1, TUBG2, TUBGCP2, TUBGCP3, TUBGCP4, TUBGCP5, TUBGCP6, TUFM, TUFT1, TULP1, TULP2, TULP3, TULP4, TUSC1, TUSC2, TUSC3, TUT1, TUT4, TUT7, TVP23A, TVP23B, TVP23C, TWF1, TWF2,
TWIST1, TWNK, TWSG1, TXK, TXLNA, TXLNB, TXLNG, TXN, TXN2, TXNDC11, TXNDC12, TXNDC15, TXNDC16, TXNDC17, TXNDC2, TXNDC5, TXNDC9, TXNIP, TXNL1, TXNL4A, TXNL4B, TXNRD1, TXNRD2, TXNRD3, TYK2,
TYMP, TYMS, TYRO3, TYROBP, TYRP1, TYSND1, TYW1, TYW1B, TYW2, TYW3, TYW5, TZMP1, U2AF1L4, U2AF2, U2SURP, UACA, UAP1, UAP1L1, UBA1, UBA2, UBA3, UBA5, UBA52, UBA6, UBA7,
UBAC1, UBAC2, UBALD1, UBALD2, UBAP1, UBAP1L, UBAP2, UBAP2L, UBASH3A, UBASH3B, UBB, UBC, UBE2A, UBE2B, UBE2C, UBE2D1, UBE2D2, UBE2D3, UBE2D4, UBE2E1, UBE2E2, UBE2E3, UBE2F, UBE2F-SCLY, UBE2G1,
UBE2G2, UBE2H, UBE2I, UBE2J1, UBE2J2, UBE2K, UBE2L3, UBE2L5, UBE2L6, UBE2M, UBE2N, UBE2O, UBE2Q1, UBE2Q2, UBE2QL1, UBE2R2, UBE2S, UBE2T, UBE2V1, UBE2V2, UBE2W, UBE2Z, UBE3A, UBE3B, UBE3C,
UBE3D, UBE4A, UBE4B, UBFD1, UBIAD1, UBL3, UBL4A, UBL5, UBL7, UBLCP1, UBN1, UBN2, UBOX5, UBP1, UBQLN1, UBQLN2, UBQLN4, UBR1, UBR2, UBR3, UBR4, UBR5, UBR7, UBTD1, UBTD2,
UBTF, UBXN1, UBXN10, UBXN11, UBXN2A, UBXN2B, UBXN4, UBXN6, UBXN7, UBXN8, UCHL1, UCHL3, UCHL5, UCK1, UCK2, UCKL1, UCN, UCP2, UEVLD, UFC1, UFD1, UFL1, UFM1, UFSP1, UFSP2,
UGCG, UGDH, UGGT1, UGGT2, UGP2, UGT1A6, UGT2A3, UGT2B10, UGT2B11, UGT2B28, UGT2B4, UGT2B7, UGT8, UHMK1, UHRF1, UHRF2, UIMC1, ULBP1, ULBP2, ULBP3, ULK1, ULK2, ULK3, ULK4, UMAD1,
UMODL1, UMPS, UNC119, UNC119B, UNC13A, UNC13B, UNC13D, UNC45A, UNC50, UNC5A, UNC5B, UNC5C, UNC5D, UNC79, UNC80, UNC93A, UNC93B1, UNG, UNK, UNKL, UPF1, UPF2, UPF3A, UPF3B, UPK1A,
UPK2, UPK3A, UPK3B, UPK3BL1, UPP1, UPP2, UPRT, UQCC1, UQCC2, UQCC3, UQCC4, UQCC5, UQCC6, UQCR10, UQCR11, UQCRB, UQCRC1, UQCRC2, UQCRH, UQCRQ, URB1, URB2, URGCP, URGCP-MRPS24, URI1,
URM1, UROD, UROS, USB1, USE1, USF1, USF2, USF3, USH1G, USHBP1, USO1, USP1, USP10, USP11, USP12, USP13, USP14, USP15, USP16, USP17L24, USP19, USP2, USP20, USP21, USP22,
USP24, USP25, USP27X, USP28, USP3, USP30, USP31, USP32, USP33, USP34, USP35, USP36, USP37, USP38, USP39, USP4, USP40, USP41P, USP42, USP43, USP44, USP45, USP46, USP47, USP48,
USP49, USP5, USP50, USP51, USP53, USP54, USP6NL, USP7, USP8, USP9X, USPL1, UST, UTF1, UTP11, UTP14A, UTP15, UTP18, UTP20, UTP23, UTP25, UTP3, UTP4, UTP6, UTRN, UTS2,
UTS2B, UVRAG, UVSSA, UXS1, UXT, VAC14, VAMP1, VAMP2, VAMP3, VAMP4, VAMP5, VAMP7, VAMP8, VANGL1, VANGL2, VAPA, VAPB, VARS1, VARS2, VASH1, VASH2, VASN, VASP, VAT1, VAT1L,
VAV1, VAV2, VAV3, VAX2, VBP1, VCF1, VCF2, VCL, VCP, VCPIP1, VCPKMT, VDAC1, VDAC2, VDAC3, VDR, VEGFA, VEGFB, VEGFD, VEPH1, VEZF1, VEZT, VGF, VGLL1, VGLL2, VGLL3,
VGLL4, VHL, VIL1, VILL, VIM, VIP, VIPAS39, VIPR1, VIPR2, VIRMA, VKORC1, VKORC1L1, VLDLR, VMA12, VMA21, VMA22, VMAC, VMP1, VNN2, VNN3P, VOPP1, VPREB1, VPREB3, VPS11, VPS13A,
VPS13B, VPS13C, VPS13D, VPS16, VPS18, VPS25, VPS26A, VPS26B, VPS26C, VPS28, VPS29, VPS33A, VPS33B, VPS35, VPS35L, VPS36, VPS37A, VPS37B, VPS37C, VPS37D, VPS39, VPS41, VPS45, VPS4A, VPS4B,
VPS50, VPS51, VPS52, VPS53, VPS54, VPS72, VPS8, VPS9D1, VRK1, VRK2, VRK3, VRTN, VSIG10, VSIG10L, VSIG2, VSIG4, VSIG8, VSIR, VSNL1, VSTM2A, VSTM2L, VSTM4, VSTM5, VSX1, VTA1,
VTCN1, VTI1A, VTI1B, VTN, VWA1, VWA3A, VWA3B, VWA5A, VWA5B2, VWA7, VWA8, VWC2L, VWCE, VWDE, WAC, WAPL, WARS1, WARS2, WAS, WASF1, WASF2, WASF3, WASHC2A, WASHC2C, WASHC3,
WASHC4, WASHC5, WASL, WBP1, WBP11, WBP1L, WBP2, WBP4, WDCP, WDFY1, WDFY2, WDFY3, WDFY4, WDHD1, WDPCP, WDR1, WDR11, WDR12, WDR13, WDR17, WDR18, WDR19, WDR20, WDR24, WDR25,
WDR26, WDR27, WDR3, WDR31, WDR33, WDR35, WDR36, WDR37, WDR38, WDR4, WDR41, WDR43, WDR44, WDR45, WDR45B, WDR46, WDR47, WDR48, WDR5, WDR53, WDR54, WDR55, WDR59, WDR5B, WDR6,
WDR62, WDR64, WDR7, WDR70, WDR73, WDR74, WDR75, WDR76, WDR77, WDR81, WDR82, WDR83, WDR83OS, WDR86, WDR87, WDR89, WDR90, WDR91, WDR93, WDSUB1, WDTC1, WEE1, WEE2, WFDC1, WFDC3,
WFDC6, WFIKKN2, WFS1, WHAMM, WHR1, WHRN, WIF1, WIPF1, WIPF2, WIPF3, WIPI1, WIPI2, WIZ, WLS, WNK1, WNK2, WNK3, WNK4, WNT1, WNT10A, WNT10B, WNT11, WNT2B, WNT3, WNT3A,
WNT4, WNT5A, WNT5B, WNT7A, WNT7B, WNT9A, WRAP53, WRAP73, WRN, WRNIP1, WSB1, WSB2, WSCD1, WSCD2, WT1, WTAP, WTIP, WWC1, WWC2, WWC3, WWOX, WWP1, WWP2, WWTR1, XAB2,
XAGE5, XBP1, XDH, XIAP, XK, XKR5, XKR6, XKR7, XKR8, XKR9, XKRX, XPA, XPC, XPNPEP1, XPNPEP2, XPNPEP3, XPO1, XPO4, XPO5, XPO6, XPO7, XPOT, XPR1, XRCC1, XRCC2,
XRCC3, XRCC4, XRCC5, XRCC6, XRN1, XRN2, XRRA1, XTBD1, XXYLT1, XYLB, XYLT1, XYLT2, YAE1, YAF2, YAP1, YARS1, YARS2, YBEY, YBX1, YBX2, YBX3, YDJC, YEATS2, YEATS4, YES1,
YIF1A, YIF1B, YIPF1, YIPF2, YIPF3, YIPF4, YIPF5, YIPF6, YIPF7, YJEFN3, YJU2, YJU2B, YKT6, YLPM1, YME1L1, YOD1, YPEL1, YPEL2, YPEL3, YPEL4, YPEL5, YRDC, YTHDC1, YTHDC2, YTHDF1,
YTHDF2, YTHDF3, YWHAB, YWHAE, YWHAG, YWHAH, YWHAQ, YWHAZ, YY1, YY1AP1, ZACN, ZAP70, ZAR1L, ZBBX, ZBED11, ZBED2, ZBED3, ZBED4, ZBED5, ZBED6, ZBED8, ZBED8L, ZBP1, ZBTB1, ZBTB10,
ZBTB11, ZBTB12, ZBTB14, ZBTB16, ZBTB17, ZBTB18, ZBTB2, ZBTB20, ZBTB21, ZBTB22, ZBTB24, ZBTB25, ZBTB26, ZBTB3, ZBTB32, ZBTB33, ZBTB34, ZBTB35, ZBTB37, ZBTB38, ZBTB39, ZBTB4, ZBTB40, ZBTB41, ZBTB42,
ZBTB43, ZBTB44, ZBTB45, ZBTB46, ZBTB47, ZBTB48, ZBTB49, ZBTB5, ZBTB6, ZBTB7A, ZBTB7B, ZBTB7C, ZBTB8A, ZBTB8B, ZBTB9, ZC2HC1A, ZC2HC1B, ZC2HC1C, ZC3H10, ZC3H11A, ZC3H11D, ZC3H12A, ZC3H12C, ZC3H12D, ZC3H13,
ZC3H14, ZC3H15, ZC3H18, ZC3H3, ZC3H4, ZC3H6, ZC3H7A, ZC3H7B, ZC3H8, ZC3HAV1, ZC3HAV1L, ZC3HC1, ZC4H2, ZCCHC10, ZCCHC12, ZCCHC14, ZCCHC17, ZCCHC18, ZCCHC2, ZCCHC24, ZCCHC3, ZCCHC4, ZCCHC7, ZCCHC8, ZCCHC9,
ZCRB1, ZCWPW1, ZCWPW2, ZDBF2, ZDHHC1, ZDHHC12, ZDHHC13, ZDHHC14, ZDHHC15, ZDHHC16, ZDHHC17, ZDHHC18, ZDHHC2, ZDHHC20, ZDHHC21, ZDHHC22, ZDHHC23, ZDHHC24, ZDHHC3, ZDHHC4, ZDHHC5, ZDHHC6, ZDHHC7, ZDHHC8, ZDHHC9,
ZEB1, ZEB2, ZER1, ZFAND1, ZFAND2A, ZFAND2B, ZFAND3, ZFAND4, ZFAND5, ZFAND6, ZFAT, ZFC3H1, ZFHX2, ZFHX3, ZFHX4, ZFP1, ZFP14, ZFP2, ZFP28, ZFP3, ZFP30, ZFP36, ZFP36L1, ZFP36L2, ZFP37,
ZFP41, ZFP42, ZFP57, ZFP62, ZFP64, ZFP69, ZFP69B, ZFP82, ZFP90, ZFP91, ZFP91-CNTF, ZFPL1, ZFPM1, ZFPM2, ZFR, ZFR2, ZFTRAF1, ZFYVE1, ZFYVE16, ZFYVE19, ZFYVE21, ZFYVE26, ZFYVE27, ZFYVE28, ZFYVE9,
ZG16B, ZGLP1, ZGPAT, ZGRF1, ZHX1, ZHX1-C8orf76, ZHX2, ZHX3, ZIC1, ZIC2, ZIC4, ZIC5, ZIK1, ZIM2, ZKSCAN1, ZKSCAN2, ZKSCAN3, ZKSCAN4, ZKSCAN5, ZKSCAN7, ZKSCAN8, ZMAT1, ZMAT2, ZMAT3, ZMAT4,
ZMAT5, ZMIZ1, ZMIZ2, ZMPSTE24, ZMYM1, ZMYM2, ZMYM3, ZMYM4, ZMYM5, ZMYM6, ZMYND10, ZMYND11, ZMYND12, ZMYND15, ZMYND8, ZNF10, ZNF101, ZNF106, ZNF107, ZNF112, ZNF114, ZNF117, ZNF12, ZNF121, ZNF124,
ZNF132, ZNF133, ZNF134, ZNF135, ZNF136, ZNF138, ZNF14, ZNF140, ZNF141, ZNF142, ZNF143, ZNF146, ZNF148, ZNF155, ZNF16, ZNF160, ZNF165, ZNF169, ZNF17, ZNF174, ZNF175, ZNF177, ZNF18, ZNF180, ZNF181,
ZNF182, ZNF184, ZNF185, ZNF189, ZNF19, ZNF195, ZNF197, ZNF2, ZNF20, ZNF200, ZNF202, ZNF205, ZNF207, ZNF211, ZNF212, ZNF213, ZNF214, ZNF215, ZNF217, ZNF219, ZNF22, ZNF221, ZNF222, ZNF223, ZNF224,
ZNF225, ZNF226, ZNF227, ZNF229, ZNF23, ZNF230, ZNF232, ZNF233, ZNF234, ZNF235, ZNF236, ZNF239, ZNF24, ZNF248, ZNF25, ZNF250, ZNF251, ZNF253, ZNF254, ZNF256, ZNF26, ZNF260, ZNF263, ZNF264, ZNF266,
ZNF267, ZNF268, ZNF273, ZNF274, ZNF275, ZNF276, ZNF277, ZNF28, ZNF280A, ZNF280B, ZNF280C, ZNF280D, ZNF281, ZNF282, ZNF283, ZNF284, ZNF285, ZNF286A, ZNF286B, ZNF287, ZNF292, ZNF296, ZNF3, ZNF30, ZNF300,
ZNF302, ZNF304, ZNF311, ZNF316, ZNF317, ZNF318, ZNF319, ZNF32, ZNF320, ZNF321P, ZNF322, ZNF324, ZNF324B, ZNF326, ZNF329, ZNF331, ZNF333, ZNF334, ZNF335, ZNF337, ZNF33A, ZNF33B, ZNF34, ZNF341, ZNF343,
ZNF345, ZNF346, ZNF35, ZNF350, ZNF354A, ZNF354B, ZNF354C, ZNF358, ZNF362, ZNF365, ZNF366, ZNF367, ZNF37A, ZNF382, ZNF383, ZNF384, ZNF385A, ZNF385C, ZNF391, ZNF394, ZNF395, ZNF396, ZNF397, ZNF398, ZNF404,
ZNF407, ZNF408, ZNF41, ZNF410, ZNF414, ZNF416, ZNF417, ZNF419, ZNF420, ZNF423, ZNF425, ZNF426, ZNF428, ZNF429, ZNF43, ZNF430, ZNF431, ZNF432, ZNF433, ZNF436, ZNF438, ZNF439, ZNF44, ZNF440, ZNF441,
ZNF442, ZNF443, ZNF444, ZNF445, ZNF446, ZNF449, ZNF45, ZNF451, ZNF454, ZNF460, ZNF461, ZNF462, ZNF467, ZNF470, ZNF471, ZNF473, ZNF474, ZNF48, ZNF480, ZNF483, ZNF484, ZNF485, ZNF486, ZNF487, ZNF488,
ZNF490, ZNF491, ZNF493, ZNF496, ZNF497, ZNF500, ZNF501, ZNF502, ZNF503, ZNF506, ZNF507, ZNF510, ZNF511, ZNF511-PRAP1, ZNF512, ZNF512B, ZNF513, ZNF514, ZNF516, ZNF517, ZNF518A, ZNF518B, ZNF519, ZNF521, ZNF524,
ZNF525, ZNF526, ZNF527, ZNF528, ZNF529, ZNF530, ZNF532, ZNF536, ZNF540, ZNF541, ZNF543, ZNF544, ZNF546, ZNF547, ZNF548, ZNF549, ZNF550, ZNF551, ZNF552, ZNF554, ZNF555, ZNF556, ZNF557, ZNF558, ZNF559,
ZNF560, ZNF561, ZNF562, ZNF563, ZNF564, ZNF565, ZNF566, ZNF567, ZNF568, ZNF569, ZNF57, ZNF570, ZNF571, ZNF572, ZNF573, ZNF574, ZNF575, ZNF576, ZNF578, ZNF579, ZNF580, ZNF581, ZNF582, ZNF583, ZNF584,
ZNF585A, ZNF585B, ZNF586, ZNF587, ZNF587B, ZNF589, ZNF592, ZNF593, ZNF594, ZNF596, ZNF598, ZNF599, ZNF600, ZNF605, ZNF606, ZNF607, ZNF608, ZNF609, ZNF610, ZNF611, ZNF613, ZNF614, ZNF615, ZNF616, ZNF618,
ZNF619, ZNF620, ZNF621, ZNF622, ZNF623, ZNF624, ZNF625, ZNF625-ZNF20, ZNF626, ZNF627, ZNF628, ZNF629, ZNF630, ZNF638, ZNF639, ZNF641, ZNF644, ZNF646, ZNF649, ZNF652, ZNF653, ZNF654, ZNF655, ZNF658, ZNF660,
ZNF662, ZNF664, ZNF665, ZNF667, ZNF668, ZNF669, ZNF670, ZNF670-ZNF695, ZNF671, ZNF672, ZNF674, ZNF675, ZNF677, ZNF678, ZNF680, ZNF681, ZNF682, ZNF683, ZNF684, ZNF687, ZNF688, ZNF689, ZNF69, ZNF691, ZNF692,
ZNF695, ZNF696, ZNF697, ZNF699, ZNF7, ZNF70, ZNF700, ZNF701, ZNF703, ZNF704, ZNF705A, ZNF705EP, ZNF706, ZNF707, ZNF708, ZNF709, ZNF71, ZNF710, ZNF711, ZNF713, ZNF714, ZNF717, ZNF718, ZNF721, ZNF726,
ZNF727, ZNF732, ZNF735, ZNF736, ZNF737, ZNF738, ZNF74, ZNF740, ZNF746, ZNF747, ZNF749, ZNF750, ZNF75A, ZNF75D, ZNF76, ZNF761, ZNF763, ZNF764, ZNF765, ZNF766, ZNF768, ZNF77, ZNF770, ZNF771, ZNF772,
ZNF773, ZNF774, ZNF775, ZNF776, ZNF777, ZNF778, ZNF780A, ZNF780B, ZNF781, ZNF782, ZNF783, ZNF784, ZNF785, ZNF786, ZNF787, ZNF788P, ZNF789, ZNF79, ZNF790, ZNF791, ZNF792, ZNF793, ZNF799, ZNF8, ZNF800,
ZNF804A, ZNF804B, ZNF805, ZNF808, ZNF81, ZNF813, ZNF814, ZNF816, ZNF821, ZNF823, ZNF827, ZNF829, ZNF83, ZNF830, ZNF831, ZNF835, ZNF836, ZNF837, ZNF839, ZNF84, ZNF841, ZNF843, ZNF844, ZNF845, ZNF846,
ZNF85, ZNF850, ZNF852, ZNF853, ZNF860, ZNF862, ZNF865, ZNF875, ZNF878, ZNF879, ZNF880, ZNF888, ZNF891, ZNF90, ZNF91, ZNF92, ZNF93, ZNFX1, ZNG1C, ZNG1E, ZNG1F, ZNHIT1, ZNHIT2, ZNHIT3, ZNHIT6,
ZNRD2, ZNRF1, ZNRF2, ZNRF3, ZNRF4, ZP1, ZP2, ZP3, ZPBP, ZPLD1, ZPR1, ZRANB2, ZRANB3, ZRSR2, ZSCAN1, ZSCAN10, ZSCAN12, ZSCAN16, ZSCAN18, ZSCAN2, ZSCAN20, ZSCAN21, ZSCAN22, ZSCAN23, ZSCAN25,
ZSCAN26, ZSCAN29, ZSCAN30, ZSCAN31, ZSCAN32, ZSCAN5A, ZSCAN9, ZSWIM1, ZSWIM2, ZSWIM3, ZSWIM4, ZSWIM6, ZSWIM7, ZSWIM8, ZSWIM9, ZUP1, ZW10, ZWILCH, ZWINT, ZXDC, ZYG11A, ZYG11B, ZYX, ZZEF1, ZZZ3

Transcription factor: KDM1A (lysine demethylase 1A)
